Relations of Homo sapiens SEC22A in MSigDB transcription factor motif sets, through Pathway Commons

SEC22A has its expression controlled by E4F1; POU2F1; TCF3.